Organism: Mus musculus
Source: MSigDB 2026.2.Mm, GO biological process

Members (41):
Fut7 Ighg2b Nlrp6 Npy Park7 Cnr1 Orm1 Fcer1g Btk C3 Icam1 Cxcr2 Orm2 Npff Bdkrb2 Cd6 Ext1 Ighg3 Zp3 Selenos Il20rb Fcgr3 Fcer1a Elane Ephb6
Spn Pla2g2d Orm3 Fcgr1 Serpinb9 Npy1r Ighe Ccr7 Ighg1 Il31ra Npy5r Ighg2c Gata3 Fcgr2b Fcgr4 Adcyap1

Gene list: GOBP_ACUTE_INFLAMMATORY_RESPONSE_TO_ANTIGENIC_STIMULUS
acute inflammatory response to antigenic stimulus
Exact source: GO:0002438
